Organism: Caenorhabditis elegans
Source: WormEnrichr library PPI Hubs BioGRID 2018
Set type: interaction partners of the named gene

Genes (19):
clec-266, lmd-3, perm-4, Y39B6A.1, unc-87, col-180, F46H5.3, K08E7.5, pfd-3, cpi-2, eef-1G, nmt-1, wht-7, exc-15, F54B11.7, rsp-4, col-122, Y69A2AR.18, cpg-1

Gene list: lrx-1
